Gene list: sperm principal piece
Species: Homo sapiens
Database: Harmonizome dataset GO Cellular Component Annotations 2015
Description: The segment of the sperm flagellum where the mitochondrial sheath ends, and the outer dense fibers (ODFs) associated with outer axonemal doublets 3 and 8 are replaced by the 2 longitudinal columns of the fibrous sheath (FS) which run the length of the principal piece and are stabilized by circumferential ribs. The principal piece makes up ~2/3 of the length of the sperm flagellum and is defined by the presence of the FS and of only 7 (rather than 9) ODFs which taper and then terminate near the distal end of the principal piece. (Gene Ontology, GO_0097228)
Link: http://amigo.geneontology.org/amigo/term/GO:0097228
Set type: cellular component

Genes (15):
AKAP3, AKAP4, CABYR, CATSPER4, CATSPERD, CATSPERG, FSCB, GAPDHS, HK1, IFT172, IFT27, IFT81, KIF2A, PFKM, PGAM4
